Organism: Homo sapiens
Source: Harmonizome dataset GeneRIF Biological Term Annotations
Set type: biological term
Association: gene-biological term associations from literature-supported statements describing functions of genes
Measurement: association by literature curation

Genes (8):
- ACE (angiotensin I converting enzyme)
- ACTN3 (actinin alpha 3)
- ADRB2 (adrenoceptor beta 2)
- HBB (hemoglobin subunit beta)
- HIF1A (hypoxia inducible factor 1 subunit alpha)
- KDR (kinase insert domain receptor)
- NOS3 (nitric oxide synthase 3)
- SLC16A1 (solute carrier family 16 member 1)

Gene set: athlete
